Organism: Homo sapiens
Source: Harmonizome dataset Pathway Commons Protein-Protein Interactions
Set type: interacting protein
Association: protein-protein associations from low-throughput or high-throughput protein-protein interaction data
Measurement: association by data aggregation

Genes (49):
ALMS1 AMER1 AMOTL1 AMOTL2 ANAPC1 ANAPC5 APC BAG2 BAG5 CCDC77 CCDC88C CEP192 CEP295 CEP72 CEP85 CNTROB CTNNB1 ENTR1 ERC1 LATS2 LZTS2 MIA3 MPDZ MPHOSPH9 NINL
NOTCH1 NOTCH2 NUP160 OFD1 PALS1 PARD3 PATJ PCM1 PHLDB2 PKP4 PPFIA1 PPFIBP1 RASAL2 SEC16A SIPA1L1 SIPA1L3 STXBP4 TANC2 TCHP TNRC6B TRIM27 TRIM37 UBC USP54

Set: CEP89
centrosomal protein 89kDa.  (NCBI Entrez Gene Database, 84902)
Link: http://www.ncbi.nlm.nih.gov/gene/84902
